ESC/E(Z) complex
Canis lupus familiaris, Gene Ontology annotations

A multimeric protein complex that can methylate lysine-27 and lysine-9 residues of histone H3. In Drosophila the core subunits of the complex include ESC, E(Z), CAF1 (NURF-55) and SU(Z)12. In mammals the core subunits of the complex include EED, EZH2, SUZ12 and RBBP4.

Identifier: GO:0035098
Synonyms: Extra Sex Combs/Enhancer of Zeste complex; polycomb repressive complex 2; PRC2 complex
Parent terms: is a PcG protein complex; is a histone methyltransferase complex
Aspect: cellular component
Evidence codes: IBA biological aspect of ancestor; IEA electronic annotation

Genes annotated directly (6):
- EPOP (elongin BC and polycomb repressive complex 2 associated protein): colocalizes with, IEA
- EZH2 (enhancer of zeste 2 polycomb repressive complex 2 subunit): part of, IBA; IEA
- MTF2 (metal response element binding transcription factor 2): colocalizes with, IEA
- DNMT3L (DNA methyltransferase 3 like): colocalizes with, IEA
- SUZ12 (SUZ12 polycomb repressive complex 2 subunit): part of, IBA; IEA
- EZH1 (enhancer of zeste 1 polycomb repressive complex 2 subunit): part of, IBA; IEA

Genes annotated directly: part of, IEA (8):
AEBP2, EED, HDAC2, JARID2, PHF1, PHF19, RBBP4, TRIM37
